# SIPONIMOD

Organism: Homo sapiens
Source: DGIdb

Targets (5):
- S1PR3 (sphingosine-1-phosphate receptor 3): agonist; GuideToPharmacology
- S1PR1 (sphingosine-1-phosphate receptor 1): agonist; ChEMBL, GuideToPharmacology, TTD
- CYP2C9 (cytochrome P450 family 2 subfamily C member 9): FDA, PharmGKB
- S1PR5 (sphingosine-1-phosphate receptor 5): agonist; GuideToPharmacology
- S1PR4 (sphingosine-1-phosphate receptor 4): agonist; GuideToPharmacology
